negative regulation of phosphatidylinositol 3-kinase signaling (GO:0014067)
Rattus norvegicus, miEAA, GO Annotations indirect mature

microRNAs (5):
- rno-miR-135a-5p
- rno-miR-145-5p
- rno-miR-146a-5p
- rno-miR-146b-5p
- rno-miR-203a-3p
